HIRA (Homo sapiens): relations recorded in MSigDB transcription factor motif sets

HIRA has its expression controlled by ARNT; E2F1; E2F4; ELK1; GATA1; GATA4; GTF3A; HIF1A; HNF4A; ITGAL; LEF1; MAX; MYC; MYOD1; NF1; PAX2; RB1; SPZ1; TCF3; TFDP1; TFDP2.